GO term: auditory receptor cell fate commitment
Species: Rattus norvegicus
Database: Gene Ontology annotations
Description: The process in which the cellular identity of auditory hair cells is acquired and determined.
Identifier: GO:0009912
Synonyms: auditory hair cell fate commitment
Parent terms: is a inner ear receptor cell fate commitment; part of inner ear auditory receptor cell differentiation
Child terms with annotated genes: auditory receptor cell fate specification (1); auditory receptor cell fate determination (1)
Aspect: biological process
Evidence codes: ISO sequence orthology; ISS sequence or structural similarity; NAS non-traceable author statement

Genes annotated directly (4):
- Dll1 (delta like canonical Notch ligand 1): involved in, NAS PMID:10878608
- Notch1 (notch receptor 1): acts upstream of or within, ISO
- Rbpj (recombination signal binding protein for immunoglobulin kappa J region): acts upstream of or within, ISO
- Jag2 (jagged canonical Notch ligand 2): involved in, ISO; ISS PMID:10080181

Further genes annotated to more specific terms (1):
Atoh1
